Gene set: peptidyl-proline modification (GO:0018208)
Species: Caenorhabditis elegans
Database: WormEnrichr library Coexpression Predicted GO Biological Process 2018
Set type: genes predicted for the term from their co-expression with genes already linked to it

Genes (145):
acin-1, apc-11, aps-1, aps-2, arx-5, arx-7, asg-1, baf-1, bir-1, blos-1, bra-1, bub-3, bud-31, C43E11.9, cav-1, ccdc-55, cdl-1, cec-4, cfim-1, chaf-1, cir-1, cks-1, copz-1, cpf-2, crn-1,
csc-1, csn-5, cup-2, cwc-15, cyn-13, dad-1, dlc-1, dpy-30, dscc-1, elof-1, emc-6, emg-1, emr-1, F10E7.5, F22B5.10, F29A7.6, F33H2.3, F37F2.2, F49C12.11, F53E10.6, frg-1, garr-1, gfl-1, gna-1, hel-1,
his-72, hmg-1.1, hpl-2, hsb-1, ife-2, immp-1, isy-1, JC8.4, kbp-1, kbp-2, knl-3, lin-37, lsm-1, lsm-3, lsm-4, lsm-5, lsm-6, mag-1, mcm-10, mdt-19, memb-1, mis-12, mog-2, mog-3, mrg-1,
mrps-16, natb-1, npp-20, pfd-1, pfd-5, phf-5, phip-1, pmlr-1, pole-4, popl-7, pqbp-1.1, psf-2, ran-1, rbx-1, repo-1, rfc-2, rfc-3, rnp-2, rnp-3, rnp-4, rnp-7, rpa-2, rpb-4, rpb-7, rsp-2,
rsp-4, rsp-5, rsp-6, sam-4, sec-22, sec-61.B, sec-61.G, sel-9, set-1, sftb-2, sftb-6, skp-1, smo-1, snfc-5, snr-1, snr-2, snr-3, snr-4, snr-5, snr-6, snrp-3, snu-13, spcs-1, spcs-2, spt-4,
ssup-72, sut-6, tac-1, taf-10, taf-13, thk-1, tipn-1, tmed-4, tomm-20, top-1, tsen-2, uaf-2, ubc-18, ung-1, vps-2, W09G3.8, wdr-46, Y48A6B.3, ZK1127.4, ZK512.4
